PMC4360066 F6
Homo sapiens, Enrichr library PFOCR Pathways 2023

Study: PMC4360066
Set type: genes read from a pathway figure of a published paper
Resource: https://pfocr.wikipathways.org/

Genes (11):
- DOK1 (docking protein 1)
- STAT1 (signal transducer and activator of transcription 1)
- NFKB1 (nuclear factor kappa B subunit 1)
- DOK2 (docking protein 2)
- CD28 (CD28 molecule)
- FYN (FYN proto-oncogene, Src family tyrosine kinase)
- IL2RA (interleukin 2 receptor subunit alpha)
- TAGAP (T cell activation RhoGTPase activating protein)
- BCL10 (BCL10 immune signaling adaptor)
- SLAMF1 (signaling lymphocytic activation molecule family member 1)
- IFNG (interferon gamma)
